Set: MPO
Species: Homo sapiens
Database: Harmonizome dataset NURSA Protein-Protein Interactions
Description: myeloperoxidase. Myeloperoxidase (MPO) is a heme protein synthesized during myeloid differentiation that constitutes the major component of neutrophil azurophilic granules. Produced as a single chain precursor, myeloperoxidase is subsequently cleaved into a light and heavy chain. The mature myeloperoxidase is a tetramer composed of 2 light chains and 2 heavy chains. This enzyme produces hypohalous acids central to the microbicidal activity of neutrophils. [provided by RefSeq, Nov 2014] (NCBI Entrez Gene Database, 4353)
Link: http://www.ncbi.nlm.nih.gov/gene/4353
Set type: interacting protein
Association: protein-protein associations by co-occurrence of proteins in complexes recovered using IP-MS
Measurement: protein complex by immuno-precipitation followed by mass spectrometry

Genes (3):
- DNAH5 (dynein axonemal heavy chain 5)
- HLCS (holocarboxylase synthetase)
- PPP2R2A (protein phosphatase 2 regulatory subunit Balpha)
